Gene list: abnormal pulmonary valve morphology
Species: Mus musculus (genes given as human orthologs)
Database: Harmonizome dataset MPO Gene-Phenotype Associations
Description: any structural anomaly of the valve between the right ventricle and the pulmonary trunk, and contains three cusps, the anterior, right posterior and left posterior cusps, attached to an outer fibrous ring (annulus) (Mammalian Phenotype Ontology, MP_0002748)
Link: http://www.informatics.jax.org/searches/Phat.cgi?id=MP:0002748
Set type: phenotype
Association: gene-phenotype associations from phenotyping studies of knockout mice
Measurement: association by various assays depending on phenotype

Genes (26):
ACKR3, ADAM17, ADAM19, CC2D2A, CPLANE1, EFNB2, FGFRL1, FOXC1, FUZ, GATA4, GJA1, HBEGF, HECTD1, HEY2, HOXA3, HSPG2, NFATC1, NTF3, NTRK3, PHC1, PLCE1, SMAD6, TFAP2A, TGFB2, WDPCP,
ZFPM2
